Curated Gene Ontology annotations of one organism
Evidence codes: EXP inferred from experiment

extracellular region (cellular component, GO:0005576)
- P01478 (Delta-hexatoxin-Ar1a): located in, EXP PMID:3972101

Organism: Atrax robustus
